Organism: Homo sapiens
Source: Harmonizome dataset TISSUES Text-mining Tissue Protein Expression Evidence Scores
Set type: tissue
Association: protein-tissue associations from automated text-mining of biomedical literature
Measurement: association by text-mining

Genes (1645):
MYOD1, MYOG, INS, IRS1, AKT1, MYF5, INSR, DMD, MYF6, CACNA1S, MYEF2, RYR1, TTN, MSTN, IGF1, ITGA7, SLC2A1, ATIC, PPARG, FBXO32, UCP3, IRS2, MB, QDPR, NEB,
CASQ1, MTOR, CAV3, MEF2D, SIRT1, PPP1R3A, MEF2C, TPM2, SRF, CASQ2, SYPL2, TRDN, SORT1, TNNT2, MCAT, SLC38A2, DAG1, DNAH8, GAA, AKAP7, UTRN, SAT2, CKLF, MEF2A, JPH1,
PPARD, PAX3, PPARGC1A, CD36, IL6, COX4I1, SERHL, ADIPOR2, TMEM109, MYOZ1, PPARA, MYL2, MYOT, PTPN1, TPM1, FNDC5, CS, OBSCN, SOCS3, SMYD1, SLC27A1, ABLIM2, IRF2BP2, SYNGR2, MYOM2,
PEA15, IGFBP5, TNF, PGM5, GIMAP1, HDAC5, CKM, NR4A3, SGCA, GBP6, ADIPOR1, FOS, FGF2, SCN4A, PARVB, RYR2, HK2, SREBF1, ACTC1, JUN, PYGM, CAMKK2, TIMM10, ENO3, SLC16A3,
NR3C1, VCL, SLC44A1, CREBL2, ART1, CAPN2, NFATC1, HSD11B1, MYRF, TFAM, FN1, ACHE, PPME1, TRIM54, RYR3, SELENOW, SCARB2, M6PR, GSK3A, RPS6KB1, DES, PRKAG3, TBC1D4, NR1D2, STBD1,
MUSK, YIPF1, MRTFB, MYH6, EIF4EBP1, ACTN2, STX4, IGF2, RHOQ, APIP, UCP2, AKT1S1, FABP3, SKI, PYGB, PYGL, ANGPTL4, DNM2, RARRES2, ANK1, LNPEP, TCEAL7, CA3, SMPX, SLC16A4,
CAST, SCARB1, STK11, MTMR1, ANKRD2, GLUL, RHD, CALM2, CALM3, VAMP3, CALM1, LYRM1, MYBPC2, RAPSN, MFN2, RB1CC1, DYSF, INPPL1, NFAT5, NRG1, RETN, C1QTNF6, PIK3C2A, RING1, PAX7,
NFATC3, MLXIP, ABLIM1, TBC1D1, HK1, NEXN, ITGB1, MAP2K6, FOXO3, ACTG1, PGAM2, SMYD2, PARP1, FLNC, CDK2, VAMP2, CASP3, SYNE3, FGF21, BCO2, ART3, MAP4K4, BAX, GATA4, TAGLN,
MTM1, DOC2B, DMPK, XIRP2, PHKB, IFRD1, S1PR4, MYO18B, HSPA4, XIRP1, SRC, VDR, CIDEC, SORBS1, SGCG, ATG13, CAV1, S1PR3, COL19A1, LPL, PTPA, SLC39A7, DGKA, SLC27A4, TNNI3,
STIM1, FGFR1, CAPN10, CASZ1, NAMPT, EGR1, MAPK8, RAC3, RAC1, SAMD4A, CLMP, MBTPS1, VAMP1, LEP, FXYD4, ACTB, MYBPC3, AKT2, S1PR2, CLIC2, ACACB, COPB1, SEMG2, ULK2, E2F4,
SIRT3, FAU, CREB1, TGFB1, CCL2, TCAP, MYPN, FBXW8, CSRP3, NFATC2, SNTG1, ADPRH, COL15A1, SYNPO2, RMDN3, MYH1, PI3, HMGCR, PIK3C3, FFAR3, FGF1, GJA1, PRKAA2, CAPN6, HERC5,
GAPDH, CKB, JAK2, BAG3, PANX1, PLD1, UNC45B, EZH2, CDH2, SLC2A5, PABPN1, THAP3, MYOZ2, PKLR, DNASE1L1, CALR, NFKBIA, PUM2, PKP4, SUN1, FST, NGF, SYNE1, FOXO1, LMO7,
NCAM1, PRMT6, GBE1, GGA2, S100A1, GALM, STAT3, MAP2K3, RPS6, CHRNA4, HRG, PRMT1, EEF2, SLC7A5, CUL7, MYBL2, STAM, MYBPC1, PKM, MLC1, TLR4, ITPR3, NCK2, PHIP, BCO1,
MGAM, PLA2G1B, CMKLR1, MYH8, IL15, SOCS2, FITM1, LDHA, PPP1R3C, TF, NDN, BAG1, TINAG, VEGFA, GOT2, KCNN1, SORBS2, ATG4B, RALA, CKMT2, IDI1, NT5E, GFAP, KCNN2, HSPB2,
ITPR1, RRAD, AGL, COL13A1, TRPV2, ANO6, DNM1L, HDAC9, IGF1R, CAT, PPP3CA, SERPINB7, GSK3B, ID2, HDAC1, CDK4, GALNT1, CD34, TNNT3, ATP2A2, PTPRM, SMYD3, BAALC, ADCY2, FDFT1,
MAGED1, TFRC, DUX4L6, PXN, B3GALT4, HEXIM1, ZHX2, PTPN11, ESRRA, PLEK, SRSF5, WWP1, STRADA, ISG20, FLI1, TP53, EWSR1, MMP2, MDM2, TNFSF10, MMP9, TIMP2, PLAU, MMP14, MMP1,
PLG, MCRIP2, TIMP1, CDKN1A, DHFR, RB1, CCND1, SEBOX, HRAS, ELAVL1, FUS, MMP7, CASP8, ABCB1, TOP1, IGFBP6, HHAT, RTN4R, RECK, ANXA5, FURIN, G3BP1, MET, H2AX, KRAS,
RDM1, BCCIP, THRSP, TFPI2, STAT1, KNG1, TYMS, MTAP, CDKN2A, CDK6, CD44, MMP13, PRRC2A, MMP3, PTH, GNRH2, RTN4RL2, SERPINE1, TOMM34, IL1B, CASP9, BIRC5, FLT1, TIA1, HIF1A,
MPZL1, KCNN3, NRAS, ITGA2, ESS2, GYG2, POM121L7P, BCL2L1, SEMG1, IFNA1, ITGA11, CD9, BECN1, PLAT, ANPEP, FPGS, CDO1, CENPC, JUP, EGFR, TFAP4, TSPAN1, USF1, CHRNA1, MIR145,
ADRB2, SQSTM1, TSPO, POT1, HGF, PTHLH, PABPC1, XIAP, MMP10, CDC42, TNFRSF10B, SPATA13, SH3D19, RAD51, SDC2, H3-7, LOX, EIF2S1, SS18, IL1A, H3-3B, H3-3A, C8A, CIITA, EIF4E,
JAK1, AMFR, IGHV3-30, HPX, TERT, HPSE, SP1, AP2B1, ROCK1, LDLR, DUX4L8, HPRT1, TDRD3, LDB3, BGLAP, ADRA1B, TMBIM6, MRM2, PDGFB, TIMP3, DCN, TOMM20, TNC, COPB2, ANXA2,
FTSJ3, MMP16, WNT5A, PLOD3, CDON, GSTT2, RAD52, GPI, ALPL, ALPG, DDX42, ALPP, CTSB, GSTT2B, SOD2, ENO2, XRN1, PLK1, DDX19B, DCP1A, MCRS1, SEC14L1, CALCA, SYNCRIP, CHRNE,
LAMC1, NIBAN2, STAT2, TXN, RPSA, GSTM4, RBM42, CHERP, TSPAN4, ARFIP1, RNASEL, ESR1, ARHGAP31, CENPV, RASA1, ADAM12, ZNF395, CA9, LOXL3, ROCK1P1, CCNB1, FBLN5, RUNX2, DCK, H2BC26,
H2BC18, H2BC9, H2BC5, HRH1, SERPINB2, NR0B1, PPP1R15A, H2BC1, VSIR, USP10, YBX1, SCG3, COL11A2, TYK2, NABP2, GLI2, GLMP, H2BC7, H2BC4, GSTA1, P4HB, RAD51C, CENPB, SUGT1, ADORA1,
SGCD, DCP2, STX6, PGR, COL11A2P1, BMP2, B3GNT6, IGFBP3, TNFRSF10A, TKTL1, PTGDS, GADD45A, ECT2, RIGI, BTN3A3, KLRK1, SNHG12, FLNA, LHFPL6, GLI1, DDX6, MTMR12, SSX1, ARHGAP25, SERPINB10,
LAMC2, NID1, TNK2, TIAL1, H4C3, H4C2, H4C1, H4C6, H4C5, H4C4, H4C12, H4C11, H4C9, H4C8, H4C15, H4C14, H4C13, H4C16, APAF1, ACP3, ADRB1, ATF2, VAMP4, GLB1, ULK3,
CXCL12, MYO5A, GSTA2, RPS3, ITGA3, CCN1, MAP3K5, BTN3A2, ADAMTS4, MYC, SPP1, GYG1, TARDBP, APLP2, F3, GRB2, ADAMTS3, SLC25A37, POLR3F, HSP90AA1, LAMB2, IL2, LSM14A, CSN1S1, RAB6C,
TKTL2, MMRN2, ADAMTS9, IFNB1, AKAP12, SPARC, WIZ, CENPS, MVP, PVR, SLC10A3, DSG2, EIF4G1, SDC1, RPS5, SSPN, LSM14B, RNASEH2A, ROCK2, BAIAP2L1, BMP1, RGS8, ABCG2, LIG3, MATN3,
MGAT5, TBX1, PDZD4, COL2A1, KCMF1, AXL, LYN, SERPINE2, CTSS, LAMA4, SLC10A6, SRSF1, PRKDC, HSPA1B, BBC3, IFIT1, DRAM1, ETS1, SLC10A4, MDM4, PTGS2, TNFRSF11B, DKK1, PRPS1L1, PTCD3,
MAPK3, ATM, TMEM161A, FTSJ1, RASD1, PTEN, GRIN3B, THBS1, MAP2K1, FASLG, CAPRIN1, CREBBP, WDR20, EIF2AK4, CD99, ACAN, GGH, ITGA6, GSTA3, GSTA4, ZNF43, MBOAT2, P2RY2, AGER, PDGFC,
ASRGL1, CD226, PIGF, CD4, CHEK1, PRPS1, SSX4, SSX4B, ECD, FZD10, S100A4, TRIM24, PTK7, POLI, EIF3CL, SH2D1B, ING2, FGFRL1, OGN, PTH1R, GPR176, RRAS2, MLNR, TNFRSF1A, IRF1,
EZR, CASC3, EIF2AK3, SOX9, C19orf48P, TRIO, HSPA1A, EPHA3, MMRN1, FGFR2, ADGRE5, HEY1, HAS2, ACOT1, CGB7, SSTR5, MBD3, CGB5, ZBP1, DYRK1B, TNFRSF10C, EEF1A1P6, CGB3, SFRP5, CGB8,
GATD3, DHX36, SIM1, KIF5B, HBEGF, SST, HGS, COL1A2, G3BP2, CLSPN, BGN, SCG2, TGFB2, ATF6, ELAVL4, ADAMTS5, EIF3C, MIR130B, IBSP, SFRP1, AGO2, CCN2, HLA-B, DVL3, TLE1,
PTPN3, SRP9P1, SRP9, SKP2, CD248, BMP7, SP7, COL1A1, FAXDC2, PTCD1, ILK, TMSB15A, KCNA5, CD177, MAP3K14, FADS1, LAMTOR1, IFIT2, NGFR, ETV4, WDR48, HNRNPA1, ING3, XRCC2, CCND3,
MYOCD, TCF25, PRELID1, CEACAM1, NUCLEOLIN, LPAR5, ARPC1A, UHRF2, PNPLA4, PROM1, MMP17, LUM, HDAC6, TRIM5, ADAMTS1, XPR1, AP2A1, RAD17, ARHGAP24, RAB27A, CETP, NOS2, EIF2AK1, AXIN2, PCNA,
CTSG, RELA, BARHL1, RNF17, MYCN, APRT, VAMP7, MSN, P4HA1, PACSIN3, RPS16, GOLPH3L, ELAVL2, YY1, SPATS2L, PDGFRB, ETV1, PON2, MDK, CXCL6, WRN, TRIM44, PEF1, TIAM1, FERMT2,
ATG5, XAF1, CDK1, LAMA5, WASF1, MTBP, PLET1, BMI1, MMP26, EIF4H, HMGN5, DAZAP2, MGST1, CLTCL1, LAMB3, SOST, MTF1, EDNRB, TMPO, CASP8AP2, GPC3, ATG7, KIF2C, USP1, CARD17P,
TENM2, ITGBL1, CASP7, PHC3, DNMT3B, APOL6, ACVR2B, ZRANB2, GCA, PHLDA2, ETF1, OS9, NNAT, ABCC3, REST, ATF4, METAP2, VCAN, HSP90B1, ZNF253, AR, TMSB4X, APOE, ENO1, RPLP1,
KDM1A, MDC1, SH2D3C, WFDC1, ALB, RHAG, COMP, ZNF384, PLA2G2A, NPTX2, NACA3P, NAP1L4, CENPA, SMARCA4, ABCA1, CHGA, COL24A1, DSP, DAP3, SFRP2, BMP3, GAB1, COL11A1, OSM, ZMYM3,
HLTF, PAWR, VCP, CHST11, PRR11, ESR2, WNT3A, SERPINB1, FADD, CTSD, NAB1, NOTCH2NLA, FBN1, BCL2L13, AFAP1L1, NOTCH2, WEE1, DBH, THBS3, CAPN5, ADAMTSL1, STX18, DAXX, RAMP2, TES,
GBP2, SGCB, MICB, CCN3, IGFBP4, LGALS3, JAM3, RUNX1, MAP3K2, TLK1, MMP25, ABCC1, ENDOG, KRT75, FBLN1, CD53, CXCR4, SLC52A2, LOXL2, LAMP1, TBX22, ARID5B, RPS6KA1, CNR1, GPC5,
CDKN2C, CDH1, LIG4, PRDX5, B3GAT1, TNFSF11, MED31, ARSG, PDLIM5, EMILIN1, LPAR3, NF1, DNTT, MSC, FTL, PLCD1, GDF2, TFAP2A, TNFAIP3, FTH1, PIAS2, ATP1B4, TLCD3A, TNS1, JDP2,
MIR17, EXOSC8, TGFB3, DECR1, WRAP53, HNRNPH2, NME1, GHR, NT5C2, COPS3, LTBP3, IGLV2-8, RAMP3, NKX6-2, LOXL4, PHEX, KCNIP4, ZBTB7A, BCKDHB, MAPK9, LGALS4, CCL8, JUND, ODC1, LRRN3,
MAGEA10, GHSR, ABCB5, UTS2R, HNRNPD, MMP15, DPYSL3, CXCL14, FCF1, IMPDH2, MRPS7, BMP4, NLE1, CD55, PDCD5, UTS2, RAMP1, EPS15, GRM8, AARS1, KAT2B, CDC25A, SMARCB1, CCR1, F9,
RPL26L1, PDE7B, AURKB, IKBKB, STAG2, KANK2, MARCHF8, PGK1, PPP1CC, EEF1A1, ZBTB18, CSPG4, GAK, XAB2, PLD2, ICAM1, TLR3, PDZK1IP1, TH, EIF3M, GRIA4, HEBP2, CXCL8, BCL2, PGAM5,
ALOX5, GRN, HDAC4, CCNG1, TMOD4, IL18, RPIA, SUCLG2, DVL2, RDX, WNT2, MICA, AIFM1, GNA15, CARM1, TUG1, XAGE1B, FGF8, GNA11, ANGPTL2, EDNRA, F2, SUOX, TAF15, CTNNB1,
HIRA, MIR183, TYRO3, ZNF77, SNIP1, DDIT3, MIR190A, FOXK1, TSPAN8, ARPP19, ENG, CREB5, COL14A1, DGKE, E2F1, FHOD1, BMP5, SLC25A16, UNC50, BCL2L11, ERN1, ZFP36, KDM4D, CA2, CCL15,
CPEB1, SET, HDAC11, CIRBP, LPA, P3H2, FGF23, NACC1, SDC4, HAS1, GCNT4, HNRNPH1, EDN1, BAG5, KDM4B, RPH3A, SFMBT1, CYP4V2, MFN1, CSF2, CCN4, MMS19, PTPRN, OSR2, KHSRP,
MYCL, VAMP8, APBB2, B4GALNT1, ESD, CDKN1B, RUNX3, LRIG1, BRCA2, ARHGEF2, TNFAIP1, ATXN2, SETBP1, MIR93, SLC28A2, CELF1, CPEB4, BRD3, PIF1, ARID4A, CARMIL1, CT45A1, PIK3CA, TP53INP1, SSX3,
SERPIND1, ERBB2, CCL13, PAMR1, TDP1, NOTCH1, GPC1, SERBP1, TSPAN2, IFNA2, ITGAV, MAP4, PACS1, DNASE1L3, RPL7P32, RPL26, PPP6C, PBK, ANGPTL1, XRCC3, TNIK, SDCCAG8, ZYX, CDK19, PPP5C,
ADM, PPP3CC, BIRC6, PITPNM1, ATP2A1, PPP2CB, HNRNPA3, SLAMF6, TERF1, CCND2, GCNT1, SCYL1, CASP6, TAPBP, EIF4A3, PI4KB, SLC29A3, ADRA2C, EPHA2, PPEF1, KMT2A, GCNT2, PPP1CB, EIF4B, EIF4A1,
RPL30, UBASH3B, MAGOH, NISCH, IGFBP1, PPP3CB, PQBP1, MUC15, STAU1, DDX39A, MPG, LSM1, MAGEE1, PCSK6, RACK1, SMAD2, CPE, ELANE, CEL, SLC1A3, METAP1, PRPS2, ELN, ITGA4, ATE1,
SLC10A1, MAGOHB, ASPN, CTSK, RAB3GAP1, RXRA, WT1, HMGB1, SLC35B2, DVL1, MAEL, EDAR, MRC1, MAEA, ELOC, PUM1, MX2, EIF3F, LYZ, PIDD1, LIMK1, HAMP, MGP, DNPH1, RXRG,
HIVEP2, DERL1, NHERF1, MSI2, UFD1, DDX1, CAMKV, CDK20, KLK4, NOTCH3, PMAIP1, SLC1A2, KDR, CAPN7, DACH1, PPP4C, UBQLN2, MIR21, SLC40A1, STX7, CALCR, TFAP2B, APOB, CTNNA3, LRP5,
ADAMTS20, PLK4, HSD3B2, ADA, PPP1CA, FDPS, GDF7, STXBP3, HAT1, SGPL1, RHPN1, SFTPA1, PON1, XBP1, STX3, ITM2A, PYY, MID2, NME3, CALCRL, NME4, DNASE2, KLHL25, ERVW-1, BDKRB2,
RAP1A, PDPK1, SPAG5, MYDGF, PPP2CA, PLAGL1, PSMC6, CTRL, IAPP, FASN, CTNNA2, CHN2, IL10, ADK, DNMT3A, TFE3, FBXO9, SLC22A5, NOTCH4, FZD1, TRAF3IP2, VEGFD, HARS1, FADS2, BDKRB1,
MZF1, PEX14, RGS2, CD81, IPO9, PTGS1, EDN3, DGCR8, HAS3, ADAM19, APOA1, SCN3A, BIRC3, PID1, SLC2A4, SV2C, KCNMA1, TP73, SLCO4A1, JSRP1, SSTR3, MIRLET7E, CYP2J2, ARHGEF1, AP3M2,
SLCO1C1, CHAD, ADRA1D, SMARCE1, PHLPP1, FER, UAP1, ITGAM, GSS, P2RX7, PDGFRA, TMPRSS15, GRIK4, MAPK14, MLN, ABCG1, RPL32, ADAMTS16, EYA3, MANF, CBX3, CDC37, SMARCA5, LIFR, XPO1,
MGAT4C, GPR78, UCN2, IFNA8, CHST15, PRC1, MBD4, NANOG, ULBP2, ADRA1A, CYP17A1, PYROXD2, HMGB3, MX1, GADD45B, PTBP2, ANTXR1, MYH2, HSPD1, ADAR, TAT, ETV5, GRB10, SH2D4B, ASNS,
NIN, FHL3, STOML2, CCR5, ZIC1, NEU3, PNPLA3, EEF1B2, RARB, DCTD, GYPA, CHST10, DNMT1, RHEB, TGFBR2, PEG3, ENPP2, GDF6, FZD3, RNASE2, SMUG1, AOC3, LCTL, NR1D1, PTPN2,
HNF4A, THY1, CRK, FGFR4, DAND5, ZEB2, STK24, SNAI2, ACVR2A, EFNA5, HS3ST1, ACTA1, PRL, DOK2, PCDH7, NPY, LIPI, ADM2, CBX5, CD63, SYCN, GRAP2, MATN1, EEF1D, ARPC5,
FIP1L1, CSK, IL4, ANG, ELAVL3, TOP2A, NFIB, AHCY, FOXP1, HLA-DMA, PTBP1, MCC, GAGE1, COL3A1, CTSL, BCL2A1, ENAH, TSFM, NFIA, KLF2, IGHV1-2, TNFRSF14, CREM, TLR9, MYD88,
U2AF2, FRS2, ARID1B, YES1, LTBR, DNASE1, SSTR4, ADD1, SMARCA2, TLR2, F2R, VCAM1, PTK2, CA13, HNRNPK, SMPD2, VWF, LPP, CCL3, ARSH, CUL2, YEATS4, SGK1, CHRND, EIF5A,
ACOX1, P3H1, CSF1R, APOBEC3B, CYP20A1, ERG, BCOR, DIABLO, RAC2, PLA2G6, ELOB, ATRX, MECP2, GNG12, BCL10, ZKSCAN7, DDR1, MCM7, HSPG2, PDCL2, GGA3, CNGA1, CANX, PRF1, RIPK3,
ASAH1, MIR185, PPP2R3A, RTKN, TFEC, MYBBP1A, EIF5, SIGLEC10, KRT6B, MPO, CD80, ANO2, SYT3, BCAR1, C5, CLDN3, AP1M2, RIPK1, BMF, CCT5, ULBP1, XRCC4, SP110, ADGRG1, MERTK,
RBP3, CAPN3, AP2M1, FXR1, EPHB4, ATF3, BICD1, CNP, MAGEC1, SGCE, MAGEA4, JARID2, SON, CIAPIN1, RXRB, RAB3D, GLS, GGA1, HELB, CACYBP

Set: skeletal muscle cell
